DACH2 (dachshund family transcription factor 2)
Homo sapiens, ChEA3 tissue library, urinary

Content: genes co-expressed with the factor in samples of this tissue

Co-expressed genes (300):
FREM1 SULT1E1 TCF21 RNF144A DACH1 ADAMTS16 TRIB2 RET NOX3 PCDH18 PTPRO DOC2B TIA1 AGTR2 KANK4 FRAS1 NREP ITGA9 NKAIN2 THSD7A KIF26B ROBO2 ERBB4 COL25A1 ADAMTS15
ANGPT1 RIMBP2 ALDH1A2 MOXD1 RP11-366M4.14 GPC3 SCUBE3 COL21A1 SESN3 PALS1 TCF12 EDNRA OPCML ST6GALNAC3 TEX26 LHFPL3 TRIL MEST PODXL DNMT3A WT1 WARS2P1 RP11-345E19.2 EDN3 ZNF618
ALX1 CUX2 APLNR PDGFRA MYH10 BTNL2 RASSF9 SETBP1 PTK7 RFX3 TENM4 SEPTIN11 PTN HIF3A KLHL13 ATRNL1 NAALAD2 ZNF300P1 ZNF84 PTPRG LAMA1 ZNF704 ITM2C CFAP43 MAP3K1
PLXNA4 FAT4 POLR2M GUCY1A1 GRIK2 KMT5B HEPH ATP12A PCMTD2 MAFB ZNF354C HYDIN ZNF300 PLAG1 SEMA3D SMAD9 RP11-183E9.2 FZD1 PRDM11 N4BP2 COL4A5 AFP TP53BP1 PCM1 IL17RD
EPHA4 UNC5D NEBL ADGRL3 CLIC5 SPATA13 FLRT2 ZNF334 FTH1P26 SENP7 SMAD4 BMP7 CDH11 MAGI2 SMARCA1 EXTL2 KAT6B THSD4 PDS5B HMCN1 KIAA1217 UNC13C CTDSP2 NCAM1 FAM117B
ATXN7L3B DOK6 GJA3 GPX7 UTP14C MBTD1 MAGED2 PAPPA2 MECOM TTC14 PTPN13 RBFOX2 CCN4 NRIP2 SMARCE1 POLI ZNF532 SPIN1 GUCY1B1 UTRN PARD3B DACT2 NR2F2 PNLIP LRRTM3
FMNL2 ZNF627 LRRIQ1 ARMH4 KIDINS220 ADGRA2 TNC TFDP2 DDN NYNRIN TMX4 CPA2 OCA2 HS3ST3B1 CELA3A NBPF14 SYT1 PEG3 CACHD1 STON1 CPB1 S1PR3 CLDN19 ADD3 PPP1R9A
CXCL12 LAMB1 UBTD2 CSRNP3 ADGRL2 C5orf24 TYRO3 KLF12 PCDHB15 RFPL4AP6 HP1BP3 CEP57 WDR86 OBSCN CASD1 ADGRA3 CNTN5 TGFBR3 EFNB1 CMTR2 CPA1 MAGEL2 CNTN1 ARHGAP28 CER1
ARNT2 VWA3A PNMA3 ZNF214 RASSF8 PLCB1 HS3ST4 NDN KLHL14 CLCN5 PARD6G GNG2 C1QTNF3 ZC3H11A ZDHHC17 ZNF135 ELF5 SPEF2 LGI2 ZNF663P RCBTB2 GPC6 EGFL6 LGR4 FBN2
ECM1P1 MAGEE2 REST NOTCH2 TJP1 ZNF454 EFNB2 YTHDC1 C6orf118 DSEL DNER RAB11FIP2 ZNF770 ARGLU1 TTC17 COL4A4 TNKS NPHS2 PKHD1 TMCC3 KRT19P2 CCDC198 TANC1 CTRB1 CARMIL1
EMX2 ZBED5 CCDC8 DPY19L3 UNC5C CTRB2 OAZ2 AFDN NEO1 AMY2A PIK3C3 SRSF6 SOST PIP4K2B WDR19 DPP6 ZNF423 BCL9 SPTLC2 LRRC17 SF3B1 HOXB3 DCHS1 CADM1 ZNF418
GDF11 SNCAIP TRIM44 PLAGL1 CFAP91 RPL9P16 CGGBP1 PNMA8A ARHGEF17 COL26A1 HECTD4 TMEM98 ZBTB10 NES GNAI1 KBTBD11 CPXM1 EML4 TSPYL4 CLPS ZIK1 RP5-1108M17.5 EMID1 FNDC5 CRB2
